# Leber congenital amaurosis

Organism: Xenopus laevis
Source: Alliance of Genome Resources disease annotations
Evidence codes: IEA electronic annotation

A retinal disease that is characterized by nystagmus, sluggish or no pupillary responses, and severe vision loss or blindness.

Associated genes (10):
- aipl1.L (aryl hydrocarbon receptor interacting protein like 1 L homeolog): implicated via orthology, IEA based on AIPL1 (Hsa)
- aipl1.S (aryl hydrocarbon receptor interacting protein like 1 S homeolog): implicated via orthology, IEA based on AIPL1 (Hsa)
- crb1.L (crumbs 1, cell polarity complex component L homeolog): implicated via orthology, IEA based on CRB1 (Hsa)
- iqcb1.L (IQ motif containing B1 L homeolog): implicated via orthology, IEA based on IQCB1 (Hsa)
- iqcb1p.S (IQ motif containing B1 pseudogene S homeolog): implicated via orthology, IEA based on IQCB1 (Hsa)
- myo7a.L (myosin 7a L homeolog): implicated via orthology, IEA based on MYO7A (Hsa)
- prph2.L (peripherin 2 (retinal degeneration, slow) L homeolog): implicated via orthology, IEA based on PRPH2 (Hsa)
- prph2.S (peripherin 2 (retinal degeneration, slow) S homeolog): implicated via orthology, IEA based on PRPH2 (Hsa)
- rd3.L (retinal degeneration 3, GUCY2D regulator L homeolog): implicated via orthology, IEA based on RD3 (Hsa)
- rd3.S (retinal degeneration 3, GUCY2D regulator S homeolog): implicated via orthology, IEA based on RD3 (Hsa)

Further genes annotated to more specific terms (30):
cep290.L, crx.L, crx.S, gdf6.L, gdf6.S, gucy2d.L, gucy2d.S, impdh1.L, impdh1.S, itf54.L, itf54.S, kcnj13.L, kcnj13.S, lca5.L, lrat.L, lrat.S, nmnat1.L, nphp1.L, nphp4.2.L, rom1.L, rom1.S, rpe65.L, rpe65.S, rpgrip1.L, rpgrip1.S,
spata7.L, tubb4b.L, tubb4b.S, tulp1.S, usp45.L

Identifier: DOID:14791
Synonyms: congenital amaurosis of retinal origin; congenital retinal blindness; dysgenesis neuroepithelialis retinae; hereditary epithelial dysplasia of retina; hereditary retinal aplasia; heredoretinopathia congenitalis
Parent terms: is a physical disorder; is a retinal disease; is a Hereditary Eye Diseases
Child terms with annotated genes: Senior-Loken syndrome (7); Leber congenital amaurosis 19 (1); Leber congenital amaurosis 9 (1); Leber congenital amaurosis 2 (2); Leber congenital amaurosis 1 (2); Leber congenital amaurosis 8 (1); Leber congenital amaurosis 12 (2); Leber congenital amaurosis 16 (2); Leber congenital amaurosis 14 (2); Leber congenital amaurosis 15 (1); Leber congenital amaurosis 5 (1); Leber congenital amaurosis 11 (2); Leber congenital amaurosis 17 (2); Leber congenital amaurosis 10 (1); Leber congenital amaurosis 6 (2); Leber congenital amaurosis 3 (1); Leber congenital amaurosis 4 (2); Leber congenital amaurosis 7 (2); retinitis pigmentosa 7 (4); Leber congenital amaurosis with early-onset deafness (2); spondyloepiphyseal dysplasia, sensorineural hearing loss, intellectual developmental disorder, and Leber congenital amaurosis (1)
